Organism: Candida tropicalis MYA-3404
Source: Gene Ontology annotations
Aspect: biological process
Evidence codes: IEA electronic annotation

Genes annotated directly: acts upstream of or within, IEA (5):
CTRG_02659 HOG1 HSP70 SSA2 TRK1

Further genes annotated to more specific terms (20):
- CDR4 (Cdr4p)
- CNT (Cntp)
- CTRG_00286 (pleiotropic drug resistance family ABC transporter)
- CTRG_01413 (cation diffusion facilitator family transporter)
- CTRG_02336 (multidrug resistance protein CDR1)
- CTRG_02543 (protein SNO4)
- CTRG_02606 (pleiotropic drug resistance family ABC transporter)
- CTRG_03204 (uncharacterized protein)
- CTRG_04676 (guanine nucleotide exchange factor)
- CTRG_04985 (MFS transporter)
- CTRG_05888 (S-formylglutathione hydrolase)
- FCY21 (purine-cytosine permease)
- GCS1 (glutamate--cysteine ligase)
- GSH2 (glutathione synthase)
- KRE9 (Kre9p)
- MDR1 (Mdr1p)
- PRO2 (glutamate-5-semialdehyde dehydrogenase)
- QDR1 (multidrug transporter)
- TPO4 (Tpo4p)
- TRR1 (thioredoxin-disulfide reductase)

GO term: response to toxic substance
Any process that results in a change in state or activity of a cell or an organism (in terms of movement, secretion, enzyme production, gene expression, etc.) as a result of a toxic stimulus.
Identifier: GO:0009636
Parent terms: is a response to chemical
Child terms with annotated genes: cellular response to toxic substance (4); detoxification (19)
